mitotic G1 DNA damage checkpoint signaling (GO:0031571)
Homo sapiens, miEAA, GO Annotations indirect mature

microRNAs (619):
hsa-miR-361-5p, hsa-miR-9-5p, hsa-miR-4533, hsa-miR-4537, hsa-miR-150-5p, hsa-miR-548ap-5p, hsa-miR-4796-3p, hsa-miR-6133, hsa-miR-466, hsa-miR-6842-5p, hsa-miR-7110-5p, hsa-miR-6839-5p, hsa-miR-10b-5p, hsa-miR-26b-5p, hsa-miR-4492, hsa-miR-6513-3p, hsa-miR-4270, hsa-miR-1228-3p, hsa-miR-3617-5p, hsa-miR-548ar-5p, hsa-miR-195-5p, hsa-miR-4423-3p, hsa-miR-150-3p, hsa-miR-937-5p, hsa-miR-1243,
hsa-miR-1-3p, hsa-miR-5590-5p, hsa-miR-200a-3p, hsa-miR-595, hsa-miR-302a-3p, hsa-miR-8054, hsa-miR-5699-5p, hsa-miR-19b-1-5p, hsa-miR-518c-3p, hsa-miR-34c-5p, hsa-miR-6847-5p, hsa-miR-3919, hsa-miR-4697-3p, hsa-miR-5007-3p, hsa-miR-18a-5p, hsa-miR-3153, hsa-miR-204-3p, hsa-miR-3940-5p, hsa-miR-96-5p, hsa-miR-339-5p, hsa-miR-6881-3p, hsa-miR-4500, hsa-miR-7111-5p, hsa-miR-6859-5p, hsa-miR-6883-5p,
hsa-miR-6779-3p, hsa-miR-4716-3p, hsa-miR-641, hsa-miR-548av-5p, hsa-miR-3973, hsa-miR-6760-5p, hsa-miR-3941, hsa-miR-200c-3p, hsa-miR-6768-5p, hsa-miR-4434, hsa-miR-3121-3p, hsa-miR-4693-5p, hsa-miR-507, hsa-miR-18b-5p, hsa-let-7a-3p, hsa-miR-4633-3p, hsa-miR-106a-5p, hsa-miR-3135a, hsa-miR-548ad-3p, hsa-miR-6848-3p, hsa-miR-3916, hsa-miR-3064-5p, hsa-miR-6737-5p, hsa-miR-593-3p, hsa-miR-4685-3p,
hsa-miR-504-5p, hsa-miR-380-5p, hsa-miR-6500-5p, hsa-miR-3165, hsa-miR-4756-3p, hsa-miR-5699-3p, hsa-miR-20b-5p, hsa-miR-6500-3p, hsa-miR-4753-5p, hsa-miR-5583-3p, hsa-miR-338-3p, hsa-miR-4505, hsa-miR-4464, hsa-miR-6832-3p, hsa-miR-4465, hsa-miR-548aq-5p, hsa-miR-8069, hsa-miR-345-3p, hsa-miR-4290, hsa-miR-154-5p, hsa-miR-3133, hsa-miR-425-5p, hsa-miR-4524b-5p, hsa-miR-101-3p, hsa-miR-5001-5p,
hsa-miR-4441, hsa-miR-1207-5p, hsa-miR-186-5p, hsa-miR-372-5p, hsa-miR-606, hsa-miR-766-5p, hsa-miR-6127, hsa-miR-4720-3p, hsa-miR-625-5p, hsa-miR-424-3p, hsa-miR-302c-3p, hsa-miR-559, hsa-miR-3124-3p, hsa-miR-4286, hsa-miR-556-5p, hsa-let-7a-2-3p, hsa-miR-7845-5p, hsa-miR-612, hsa-miR-513c-5p, hsa-miR-4522, hsa-miR-616-5p, hsa-miR-4715-5p, hsa-miR-557, hsa-miR-4775, hsa-miR-340-5p,
hsa-miR-214-3p, hsa-miR-6884-3p, hsa-miR-4725-5p, hsa-miR-6885-5p, hsa-miR-4477b, hsa-miR-4311, hsa-miR-7976, hsa-miR-2116-3p, hsa-miR-16-5p, hsa-miR-4421, hsa-miR-1193, hsa-miR-3714, hsa-miR-5590-3p, hsa-miR-654-5p, hsa-miR-4723-5p, hsa-miR-7112-3p, hsa-miR-4708-5p, hsa-miR-221-3p, hsa-miR-484, hsa-miR-30d-5p, hsa-miR-583, hsa-miR-138-5p, hsa-miR-5703, hsa-miR-6874-5p, hsa-miR-497-5p,
hsa-miR-183-5p, hsa-miR-4476, hsa-miR-1234-3p, hsa-miR-6754-5p, hsa-miR-1249-5p, hsa-miR-520b-3p, hsa-miR-4731-5p, hsa-miR-518c-5p, hsa-miR-93-5p, hsa-miR-6792-3p, hsa-miR-1324, hsa-let-7g-5p, hsa-miR-4650-5p, hsa-miR-1257, hsa-miR-6803-5p, hsa-miR-1199-3p, hsa-miR-940, hsa-miR-6129, hsa-miR-369-3p, hsa-miR-6125, hsa-miR-3529-3p, hsa-miR-6797-5p, hsa-miR-19a-3p, hsa-miR-608, hsa-miR-548k,
hsa-miR-214-5p, hsa-miR-6783-3p, hsa-miR-216a-3p, hsa-miR-6838-5p, hsa-miR-4672, hsa-miR-196a-5p, hsa-miR-26a-1-3p, hsa-miR-3127-3p, hsa-miR-485-5p, hsa-miR-6826-3p, hsa-miR-4725-3p, hsa-miR-676-5p, hsa-miR-224-5p, hsa-miR-3190-3p, hsa-miR-1233-5p, hsa-miR-19b-3p, hsa-miR-424-5p, hsa-miR-4271, hsa-miR-1279, hsa-miR-4666a-3p, hsa-miR-4306, hsa-miR-330-3p, hsa-miR-500b-5p, hsa-miR-3609, hsa-miR-545-3p,
hsa-miR-376a-3p, hsa-miR-1915-5p, hsa-miR-574-5p, hsa-miR-4709-5p, hsa-miR-6867-5p, hsa-miR-490-3p, hsa-miR-323b-3p, hsa-miR-548ab, hsa-miR-15a-5p, hsa-miR-3167, hsa-miR-448, hsa-miR-5587-3p, hsa-miR-6504-5p, hsa-miR-1253, hsa-miR-1299, hsa-miR-646, hsa-miR-6749-3p, hsa-miR-6885-3p, hsa-miR-651-3p, hsa-miR-5186, hsa-miR-3663-5p, hsa-miR-548y, hsa-miR-6721-5p, hsa-miR-6835-5p, hsa-miR-16-1-3p,
hsa-miR-891b, hsa-miR-603, hsa-miR-17-5p, hsa-miR-221-5p, hsa-miR-1285-3p, hsa-miR-590-3p, hsa-miR-548ay-5p, hsa-miR-6077, hsa-miR-192-5p, hsa-miR-6802-5p, hsa-miR-383-5p, hsa-miR-6893-5p, hsa-miR-222-3p, hsa-miR-4736, hsa-miR-300, hsa-miR-4804-3p, hsa-miR-6824-3p, hsa-miR-373-5p, hsa-miR-3622a-5p, hsa-miR-3170, hsa-miR-3184-3p, hsa-miR-1343-3p, hsa-miR-1226-3p, hsa-miR-6888-5p, hsa-miR-5584-5p,
hsa-miR-5787, hsa-miR-223-3p, hsa-miR-21-3p, hsa-miR-5010-3p, hsa-miR-668-3p, hsa-miR-541-5p, hsa-miR-3147, hsa-miR-7152-5p, hsa-miR-6800-5p, hsa-miR-548b-5p, hsa-miR-8071, hsa-miR-212-5p, hsa-miR-4646-5p, hsa-miR-4651, hsa-miR-1276, hsa-miR-342-3p, hsa-miR-660-3p, hsa-miR-6722-3p, hsa-miR-548az-5p, hsa-miR-211-5p, hsa-miR-302b-3p, hsa-miR-4696, hsa-miR-6856-3p, hsa-miR-548an, hsa-miR-218-5p,
hsa-miR-204-5p, hsa-miR-5088-5p, hsa-miR-4446-3p, hsa-miR-4782-5p, hsa-miR-6876-5p, hsa-miR-130b-3p, hsa-miR-302d-3p, hsa-miR-6812-5p, hsa-miR-875-3p, hsa-miR-520a-3p, hsa-miR-1909-3p, hsa-miR-3679-3p, hsa-miR-1972, hsa-miR-6511a-5p, hsa-miR-605-3p, hsa-miR-708-5p, hsa-miR-4282, hsa-miR-6880-5p, hsa-miR-34a-5p, hsa-miR-29b-2-5p, hsa-miR-548a-5p, hsa-miR-3126-5p, hsa-let-7g-3p, hsa-let-7i-5p, hsa-miR-5009-3p,
hsa-miR-514b-5p, hsa-miR-378j, hsa-miR-493-5p, hsa-miR-125b-1-3p, hsa-miR-450b-3p, hsa-miR-494-3p, hsa-miR-3667-5p, hsa-miR-764, hsa-miR-7-5p, hsa-miR-3934-5p, hsa-miR-5692b, hsa-miR-3926, hsa-let-7f-5p, hsa-miR-193b-3p, hsa-miR-3681-3p, hsa-miR-30e-5p, hsa-miR-92a-2-5p, hsa-miR-5702, hsa-miR-6808-5p, hsa-miR-4531, hsa-miR-8080, hsa-miR-1297, hsa-miR-3907, hsa-miR-6756-5p, hsa-miR-3116,
hsa-miR-7150, hsa-miR-8085, hsa-let-7c-3p, hsa-miR-516b-5p, hsa-miR-4768-3p, hsa-miR-4257, hsa-miR-371a-5p, hsa-miR-876-5p, hsa-miR-6748-3p, hsa-miR-6798-5p, hsa-miR-4504, hsa-miR-4784, hsa-miR-6875-5p, hsa-miR-4666a-5p, hsa-miR-558, hsa-miR-7706, hsa-miR-892b, hsa-miR-4664-5p, hsa-miR-663a, hsa-miR-6764-3p, hsa-miR-6778-5p, hsa-miR-548w, hsa-miR-5003-5p, hsa-miR-24-3p, hsa-miR-3065-5p,
hsa-let-7d-5p, hsa-miR-548as-5p, hsa-miR-4691-5p, hsa-let-7c-5p, hsa-miR-30b-5p, hsa-miR-451b, hsa-miR-122b-3p, hsa-miR-34b-3p, hsa-miR-449a, hsa-miR-323a-3p, hsa-miR-103a-3p, hsa-miR-7977, hsa-miR-3942-3p, hsa-miR-6794-5p, hsa-miR-4510, hsa-miR-4649-3p, hsa-miR-454-3p, hsa-miR-6804-5p, hsa-let-7b-5p, hsa-miR-3613-3p, hsa-miR-146a-5p, hsa-miR-526b-3p, hsa-miR-2909, hsa-miR-4748, hsa-miR-3150b-3p,
hsa-miR-4735-5p, hsa-miR-5706, hsa-miR-125a-3p, hsa-miR-6735-3p, hsa-miR-1247-3p, hsa-miR-3189-5p, hsa-miR-202-3p, hsa-miR-27a-3p, hsa-miR-28-3p, hsa-miR-320a-3p, hsa-miR-4758-3p, hsa-miR-6756-3p, hsa-miR-758-5p, hsa-miR-541-3p, hsa-miR-375-3p, hsa-miR-4276, hsa-miR-6785-5p, hsa-miR-362-5p, hsa-miR-29a-3p, hsa-miR-5582-5p, hsa-miR-6769a-5p, hsa-miR-5571-5p, hsa-miR-10a-5p, hsa-miR-4516, hsa-miR-3151-5p,
hsa-miR-885-5p, hsa-miR-6130, hsa-miR-377-3p, hsa-miR-2681-5p, hsa-miR-6752-5p, hsa-miR-1225-3p, hsa-miR-8068, hsa-miR-6825-5p, hsa-miR-491-5p, hsa-miR-33b-3p, hsa-miR-765, hsa-miR-2110, hsa-miR-8066, hsa-miR-194-3p, hsa-miR-374a-5p, hsa-miR-216b-3p, hsa-miR-548d-5p, hsa-miR-638, hsa-miR-515-3p, hsa-miR-98-5p, hsa-miR-4795-5p, hsa-miR-3157-5p, hsa-miR-323a-5p, hsa-miR-6801-3p, hsa-miR-185-5p,
hsa-miR-660-5p, hsa-miR-6818-5p, hsa-miR-432-3p, hsa-miR-7154-3p, hsa-miR-211-3p, hsa-miR-193a-3p, hsa-miR-125b-5p, hsa-miR-25-3p, hsa-miR-5697, hsa-miR-371b-5p, hsa-miR-4682, hsa-miR-532-3p, hsa-miR-769-3p, hsa-miR-34a-3p, hsa-miR-128-3p, hsa-miR-372-3p, hsa-miR-5692c, hsa-miR-4803, hsa-miR-513b-3p, hsa-miR-6855-5p, hsa-miR-223-5p, hsa-miR-548o-5p, hsa-miR-149-3p, hsa-miR-3148, hsa-miR-4722-5p,
hsa-miR-548c-3p, hsa-miR-548ae-5p, hsa-miR-4713-5p, hsa-miR-622, hsa-miR-6833-5p, hsa-miR-7856-5p, hsa-miR-331-3p, hsa-miR-513a-5p, hsa-miR-3658, hsa-miR-6751-5p, hsa-miR-215-5p, hsa-miR-519d-3p, hsa-miR-4482-5p, hsa-miR-653-3p, hsa-miR-5693, hsa-miR-219b-3p, hsa-miR-944, hsa-miR-4746-3p, hsa-miR-6733-5p, hsa-miR-486-3p, hsa-miR-1247-5p, hsa-miR-5698, hsa-miR-106b-5p, hsa-miR-30c-5p, hsa-miR-5589-5p,
hsa-miR-2392, hsa-miR-577, hsa-miR-3130-5p, hsa-miR-1910-3p, hsa-miR-330-5p, hsa-miR-3189-3p, hsa-miR-4747-5p, hsa-miR-576-3p, hsa-miR-4735-3p, hsa-miR-125a-5p, hsa-miR-3125, hsa-miR-6780b-5p, hsa-miR-298, hsa-miR-548c-5p, hsa-miR-548ad-5p, hsa-miR-4287, hsa-miR-3648, hsa-miR-4772-5p, hsa-miR-3158-3p, hsa-miR-4705, hsa-miR-4428, hsa-miR-548am-5p, hsa-miR-593-5p, hsa-miR-101-5p, hsa-miR-155-5p,
hsa-miR-6894-5p, hsa-miR-18a-3p, hsa-miR-4498, hsa-miR-548j-5p, hsa-miR-3680-3p, hsa-miR-151a-5p, hsa-miR-563, hsa-miR-548h-5p, hsa-miR-492, hsa-miR-506-3p, hsa-miR-5197-3p, hsa-miR-92a-3p, hsa-miR-1296-3p, hsa-miR-4643, hsa-miR-548bb-5p, hsa-miR-206, hsa-miR-5196-3p, hsa-miR-491-3p, hsa-miR-1264, hsa-miR-219b-5p, hsa-miR-4694-3p, hsa-miR-548i, hsa-miR-3163, hsa-miR-3179, hsa-miR-92a-1-5p,
hsa-miR-155-3p, hsa-miR-548ah-5p, hsa-miR-5196-5p, hsa-miR-142-5p, hsa-miR-4789-3p, hsa-miR-655-5p, hsa-miR-7107-5p, hsa-miR-633, hsa-miR-92b-3p, hsa-miR-6872-3p, hsa-miR-20a-5p, hsa-miR-5591-3p, hsa-miR-4717-5p, hsa-miR-877-3p, hsa-miR-4458, hsa-miR-219a-2-3p, hsa-miR-762, hsa-miR-326, hsa-miR-892a, hsa-miR-15b-5p, hsa-miR-26a-5p, hsa-miR-324-5p, hsa-miR-4524a-5p, hsa-miR-4781-3p, hsa-miR-524-5p,
hsa-miR-615-3p, hsa-miR-6757-3p, hsa-miR-6739-5p, hsa-miR-5587-5p, hsa-miR-4709-3p, hsa-miR-6747-5p, hsa-miR-3713, hsa-miR-5087, hsa-miR-3922-5p, hsa-miR-8073, hsa-miR-152-3p, hsa-miR-342-5p, hsa-miR-3622b-5p, hsa-miR-3074-5p, hsa-miR-5193, hsa-let-7e-5p, hsa-miR-5197-5p, hsa-miR-4425, hsa-miR-6870-5p, hsa-miR-4318, hsa-miR-147a, hsa-miR-6731-5p, hsa-miR-4691-3p, hsa-miR-6843-3p, hsa-miR-548t-5p,
hsa-miR-503-5p, hsa-miR-876-3p, hsa-miR-4797-5p, hsa-miR-1290, hsa-miR-6873-5p, hsa-miR-3191-5p, hsa-miR-6810-3p, hsa-miR-5572, hsa-miR-374b-5p, hsa-miR-328-5p, hsa-miR-1827, hsa-miR-6766-5p, hsa-miR-4483, hsa-miR-3202, hsa-miR-1296-5p, hsa-miR-1271-5p, hsa-miR-2861, hsa-miR-450b-5p, hsa-miR-28-5p, hsa-miR-145-3p, hsa-miR-365a-3p, hsa-miR-519e-3p, hsa-miR-6780b-3p, hsa-miR-9500, hsa-miR-548au-5p,
hsa-miR-605-5p, hsa-miR-124-3p, hsa-miR-6769b-5p, hsa-miR-4728-5p, hsa-miR-4763-3p, hsa-miR-3911, hsa-miR-6849-3p, hsa-miR-95-3p, hsa-miR-548ak, hsa-miR-23b-3p, hsa-miR-30a-5p, hsa-miR-505-5p, hsa-miR-4644, hsa-miR-6882-5p, hsa-miR-6768-3p, hsa-miR-6819-5p, hsa-miR-1293, hsa-miR-4261, hsa-let-7a-5p
